negative regulation of hepatocyte growth factor receptor signaling pathway
Macaca mulatta, Gene Ontology annotations

Any process that stops, prevents or reduces the frequency, rate or extent of hepatocyte growth factor receptor signaling pathway.

Identifier: GO:1902203
Synonyms: down regulation of hepatocyte growth factor receptor signaling pathway; down regulation of HGF receptor signaling pathway; down regulation of HGF receptor signalling pathway; down-regulation of hepatocyte growth factor receptor signaling pathway; down-regulation of HGF receptor signaling pathway; down-regulation of HGF receptor signalling pathway
Parent terms: is a negative regulation of signal transduction; is a regulation of hepatocyte growth factor receptor signaling pathway
Regulates: negatively regulates hepatocyte growth factor receptor signaling pathway
Aspect: biological process
Evidence codes: IEA electronic annotation

Genes annotated directly (1):
- ADAMTS12 (ADAM metallopeptidase with thrombospondin type 1 motif 12): involved in, IEA
